Organism: Macaca mulatta
Source: Gene Ontology annotations
Aspect: biological process
Evidence codes: IEA electronic annotation

Genes annotated directly (1):
- CHRD (chordin): involved in, IEA

GO term: mesenchymal cell fate commitment
The process in which a cell becomes committed to become a mesenchymal cell.
Identifier: GO:0014030
Parent terms: is a cell fate commitment; part of mesenchymal cell differentiation
